Organism: Mus musculus
Source: miEAA, GO Annotations indirect mature

microRNAs (30):
- mmu-miR-181a-5p
- mmu-miR-125a-5p
- mmu-miR-27a-5p
- mmu-miR-1199-5p
- mmu-miR-410-3p
- mmu-miR-669o-3p
- mmu-miR-1195
- mmu-miR-129-1-3p
- mmu-miR-3089-5p
- mmu-miR-669a-3-3p
- mmu-miR-146a-5p
- mmu-miR-380-3p
- mmu-miR-134-5p
- mmu-miR-669a-3p
- mmu-miR-340-5p
- mmu-miR-3085-3p
- mmu-miR-9-5p
- mmu-miR-7b-5p
- mmu-miR-126a-5p
- mmu-miR-1912-3p
- mmu-miR-17-5p
- mmu-miR-7a-5p
- mmu-miR-425-5p
- mmu-miR-10a-3p
- mmu-miR-129-2-3p
- mmu-miR-210-3p
- mmu-miR-344d-3p
- mmu-miR-344e-3p
- mmu-miR-3064-5p
- mmu-miR-3087-3p

microRNA set: regulation of glial cell proliferation (GO:0060251)
